# Distal Convoluted Tubule Cell (id:166)

Organism: Homo sapiens
Source: Enrichr library HuBMAP ASCT plus B augmented w RNAseq Coexpression
Set type: marker genes of a cell type
Resource: https://hubmapconsortium.github.io/ccf-asct-reporter/

Genes (98):
GRID2 CRIPTO KCNK10 SHISA9 UNC5D ZBTB8B PTCHD1 ADD2 RIMS2 DRAXIN LIX1 ZNF445 MYT1L RPH3A B3GAT1 SLCO1A2 SGSM1 DPPA4 NANOG ZNF483 SYN3 GABRB3 CDKL5 SYT2 POU5F1
MGAT4C SPECC1 ABHD12B POU2F1 PCDH11X CACNA1E ATCAY LRRK1 FGF13 SCN1A SLC12A1 MCF2L2 TTYH1 ZNF519 DDX25 TPTEP1 CNTNAP2 SCGB3A2 SLC24A2 TRIM71 GLB1L3 AMER2 SRRM4 XKR4 NRXN1
LIN28A TMEM132D PCYT1B HHLA1 ZNF493 SCG3 SSTR2 CACNA1A GNAL RBFOX3 TRPM6 ADARB2 CACNG8 AP3B2 TRPM3 UNC80 COL9A1 ATP1B2 GABRA1 CALB1 SORCS3 ATXN3 MOBP ZFR2 UGT8
CTNNA2 C12orf76 NR6A1 SLC12A3 MOG GRIN2B SLC1A6 FRRS1L RNFT2 FUT9 PRDM14 DLGAP1 ADCY2 SALL3 L1TD1 KCNH5 ST8SIA3 CACNB4 GRIA4 CALN1 PPP2R2B CHD7 LRRTM4
